GO term: protein kinase A regulatory subunit binding
Species: Canis lupus familiaris
Database: Gene Ontology annotations
Description: Binding to one or both of the regulatory subunits of protein kinase A.
Identifier: GO:0034237
Synonyms: PKA regulatory subunit binding
Parent terms: is a protein kinase A binding
Aspect: molecular function
Evidence codes: IBA biological aspect of ancestor; IEA electronic annotation

Genes annotated directly: enables, IEA (10):
- ACBD3 (acyl-CoA binding domain containing 3)
- AKAP11 (A-kinase anchoring protein 11)
- AKAP7 (A-kinase anchoring protein 7)
- AKAP9 (A-kinase anchoring protein 9)
- ARFGEF1 (ADP ribosylation factor guanine nucleotide exchange factor 1)
- ARFGEF2 (ADP ribosylation factor guanine nucleotide exchange factor 2)
- EZR (ezrin)
- KCNQ1 (potassium voltage-gated channel subfamily Q member 1)
- PRKACA (protein kinase cAMP-activated catalytic subunit alpha)
- RYR2 (ryanodine receptor 2)

Genes annotated directly: enables, IBA; IEA (9):
- AKAP1 (A-kinase anchoring protein 1)
- AKAP14 (A-kinase anchoring protein 14)
- AKAP5 (A-kinase anchoring protein 5)
- AKAP8 (A-kinase anchoring protein 8)
- PRRC1 (proline rich coiled-coil 1)
- SPATC1L (spermatogenesis and centriole associated 1 like)
- WASF1 (WASP family member 1)
- WASF2 (WASP family member 2)
- WASF3 (WASP family member 3)
